Gene list: COVID 19 thrombosis and anticoagulation
Species: Homo sapiens
Database: Harmonizome dataset WikiPathways Pathways 2024
Link: https://www.wikipathways.org/pathways/WP4927.html
Set type: pathway
Association: protein-pathway associations from curated pathways
Measurement: association by literature curation

Genes (7):
F13A1 F13B F2 FGA FGB FGG PLG
